# HS 683

Organism: Homo sapiens
Source: Harmonizome dataset Klijn et al., Nat. Biotechnol., 2015 Cell Line Gene Expression Profiles
Set type: cell line
Association: gene-cell line associations by differential expression of gene across cell lines
Measurement: gene expression by RNA-seq

Human brain glioma cell line. Hs 683 was isolated from explant cultures of a glioma taken from the left temporal lobe of a 76 year old male Caucasian. (BRENDA Tissue and Enzyme Source Ontology, BTO_0002139)

High expression (510):
LRRC17, ULBP2, DCBLD1, E2F7, CHPF2, SPOCD1, MIR671, TMEM158, COL7A1, CKAP4, CCDC85B, C10orf55, TRAPPC14, ITGA5, FLOT1, BTN2A1, SLC39A13, LIMK1, CD82, SYNJ2, HMGXB3, ZYX, CREB3L1, LOC100130172, TNFRSF12A,
POFUT2, IFITM10, MUL1, COL12A1, PLAU, TAF6, SLC38A12, TPST1, EMC1, SMTN, BCL7B, SLC22A4, VASN, P3H3, CPED1, IL11, PMS2P3, MDGA1, ULBP1, WNT5B, SMPD1, SEMA7A, LEMD2, NPR2, EFEMP2,
RFLNB, CENPB, B3GNT9, DRP2, FAM86DP, LOC100652925, MICA, MSRA, SAP30L-AS1, PTPRK, ZBTB17, COL16A1, AKIP1, POTEJ, P3H1, PDE5A, LRWD1, GNA12, MIR22HG, HCN2, GARIN1A, POTEI, GPR135, BIRC2, CCDC102B,
YKT6, YIPF5, FBXL13, CALU, FKBP14, GOPC, PLAUR, BACE1, ABLIM3, STRIP2, TGFB1, UBE3C, C1R, STPG1, SERPINE1, GOSR2, STC2, SGCB, GEM, TICAM2, FAM13B, SLC35D1, COPS6, NPC1, SAMD14,
SEMA3C, CROT, SLC5A10, MIR590, AP5Z1, HYCC1, COL6A2, LOX, TIGD6, TMED9, ICMT, NHERF2, KLHL21, CHMP6, COL6A1, TMEM248, PIP5K1C, CDH4, TRAM2, CEP41, CCDC50, SACK1G, IL6ST, TPM1, CREB3,
CC2D1B, SLC66A1, FASTK, TMED7-TICAM2, GNB3, LOC100507156, CTSW, EXT2, RUSC2, MIR4658, MIR23AHG, TMX3, BDNF-AS, FKBP1A-SDCBP2, SCYL1, ILK, BACE1-AS, GPR68, SHCBP1, SH3BGR, NAV3, NACAD, DBNL, SURF4, COL1A1,
CTSK, HIPK2, SEC24D, HCG18, EPHB2, PPP1R3F, NEXN-AS1, HEXB, LAMB1, CCN2, P4HA2, LACTB, KLHL17, NCEH1, ENTPD4, FKBP1A, PLOD2, LOXL2, SLC30A5, CACNA1C, LYPD1, PLA2G15, PLBD2, HPCAL1, NEK10,
ORAI2, SPDYE1, ASB1, IFRD1, BTN2A3P, GPR39, BDNF, WDR1, NBPF1, CCM2, SLC12A4, GLIPR1, DCHS1, FBLIM1, HSPB6, TMEM220, LMF2, TRIP6, IGF2R, SPON2, KDELR2, SLC4A2, SDF4, NEDD4, COPB2,
STX1A, FBF1, TGFB1I1, SLC39A7, CCN1, TACC1, PXDC1, PELO, TMEM167B, TRIOBP, STOML1, MRAS, MRC2, MAP1A, TMEM44, FUCA2, GLT8D2, FGFRL1, LOC100506136, RNF216, ACP2, PSMC3IP, TGFBI, BCAR1, POM121C,
PPP1R18, B3GAT3, ST3GAL3, ADAM19, FER1L5, PODNL1, B4GALT7, ZDHHC1, CRISPLD2, OGDH, ZNF789, NDEL1, GPN2, GPRASP1, DNAJC30, DHDDS, CD44, EPHA2, TMEM106A, AP2M1, CACNA1A, MICALL2, MIR4743, GXYLT2, MAPK7,
ECE1, PLXNA3, B4GALT2, PLEKHM2, AGAP3, PCOLCE, CCDC14, RGMB, UBE2J2, CALD1, PCSK7, PHLDB1, MFAP4, LINC02693, SPAG8, GSTM1, ENG, SCARA3, SCNN1D, COL5A1, SSR3, KANK2, FTSJ1, PKD1, FMNL3,
SPTBN5, DAPK3, SIL1, GFOD3P, CHLSN, ADM, NUDCD3, MXRA8, TESK1, PSMD2, TMF1, MCOLN1, RHBDD2, ZNF746, SH2B3, XRCC2, MAP7D1, NBPF12, SDSL, BPGM, MT2A, NR2F1, TNFSF4, EPG5, MIR4657,
GBP1, ZNF655, LRP1, ANKRD53, RCN1, PCOLCE-AS1, IRAG1, PRAF2, IFFO1, CCDC15, CCDC107, STEAP3, SBDSP1, AMIGO2, NABP1, OSTM1, MIR637, OPN1SW, TXNDC15, PLEKHO1, DIXDC1, RAET1G, TFE3, KIFC3, ACVR1,
THBS1, TOLLIP, FOSL1, SCRN1, NEU1, SERPINE2, LARP6, HYI, PEA15, NCLN, POMGNT1, GMPPB, GALNT10, CTSD, NKX3-1, CLMP, XYLT2, MYO9B, RCC1L, BMP1, FLCN, CD81, LOC729603, KANK1, LMLN,
PCDHGC3, MIR4667, ANKRD13A, RIC8A, LPXN, INTS15, PLOD3, PORCN, SAMD11, ZSWIM6, PCDHGA10, LPP-AS2, GCGR, DMWD, MYDGF, C1S, WLS, POLA2, RAB23, ERAP2, SPECC1, RN7SL1, C1orf159, DRAP1, SEC31A,
C7orf25, MAP3K4, COG1, AKR1B1, COL5A2, DPYSL3, RIN1, SCARF2, MSANTD2, RINT1, LRRC41, PPP1R12C, C11orf68, TMEM222, ABCF2, SPDL1, SEC13, SLC7A11, EIF4H, CNPY4, GADD45A, HGS, TCTN2, CSF1R, COL4A2,
NRGN, PTGR1, ADPGK-AS1, SZT2, PGM3, PFKFB4, PCDHGA9, SLC7A11-AS1, RELT, SRPRA, CHST12, TMEM132A, NEK6, ELMOD3, DENND5A, NEXN, HIC1, LRRC59, CTIF, SEC24A, SPEG, TMCO4, FGFR1, TPM2, TTYH3,
AMPD2, SPACA6, SHROOM1, FBXL18, C2CD2, TLN1, PCDHGC5, ATP6V0B, PAQR3, KLC2, CD63, PALLD, TRPC1, RRBP1, CMTM1, PCDHGB2, PDLIM7, PDAP1, PCDHGC4, PLEKHG4B, BRI3, TSC22D2, ARHGEF10, TEX28, ACO1,
EVA1B, TMEM201, SPHK1, PCDHGB3, FAM114A1, PCDHGA6, F2R, USP36, ANKRD11, ADAT1, MSANTD3, AHRR, MXRA7, PCDHGA4, PCDHGA5, MAP3K7CL, TRIM56, YY2, ZNF23, CLIP2, DZIP1L, PHLDA2, AXL, MRNIP, PCDHGB1,
CAP2, SPOCK1, USP46, PCDHGA1, AMIGO3, FZD2, PCDHGA2, CDK2AP1, ARMC9, PCDHGA3, MICAL2, SHISA4, PCDHGA7, PCDHGA8, TPM4, GAL3ST3, CCHCR1, TNC, RASA1, PURB, PCDHGB6, MCAM, C11orf16, ARSB, ADPGK,
PKD2L2, FHOD1, STK40, ABCF3, SMAD7, PCDHGA12, ASL, PLXDC1, SLC38A10, SRM

Low expression (742):
ATP5MC3, METTL5, RPGRIP1, RPS24, KLF11, MIR4680, FASTKD1, RPS29, MYCL, LOC100506248, GUSBP2, FAM241A, PRKX, EFNA3, VRK2, LOC389906, CNNM3-DT, FAM53A, RMND5A, EAPP, CRIPT, SUMO1, EML2, PDCD4, TEC,
ITPK1, DPY30, ATP5MK, FRA10AC1, TRMT10C, LOC729162, LAMB2P1, ANAPC16, RPS15A, FAM162A, COX7B, CEBPZOS, MIX23, RNF32-DT, LINC00987, ATP5F1C, EML2-AS1, TRIP4, TTC32, SPAST, HP11026, PTPN3, UQCRB, SIGIRR, SLC25A23,
SLIRP, SF3B6, FANCL, KLHL9, COX6C, CLTRN, PNRC1, ABLIM2, RPS27A, ZNF233, RBIS, MTRNR2L2, UBE2D1, HNRNPF, HESX1, SRCIN1, ZSCAN5B, TMEM256, MGC15705, LPIN3, LOC283588, DNAAF3, PAIP2, ZDHHC11B, SSB,
ATP5MJ, CPLX1, SLC4A1, GPR179, ASCC1, NDUFA12, PPIG, TMED8, RNR2, WDR48, BTG2, EMILIN3, RPL37, NDUFB1, SNRPG, ATXN3, RPL30, PFKFB1, CPEB3, RSL24D1, CNBD2, ATP5F1EP2, ZFAS1, ERCC6, CDIPTOSP,
GGACT, RPL36AL, EMC2, CD79A, MRPS16, RMRP, RPL31, GP6, CETN3, SUB1, PGBD3, TMEM254, ACTR6, CNOT2, PRDM12, CHCHD1, RPL24, CREB3L4, LOC643770, CACUL1, MTAP, PFDN4, HSD17B7, PARG, RAB11A,
MED31, ATP5ME, INSR, AK7, MTPAP, CIRSR, MIR1307, H3P6, RSPO1, MDH1, ATP6V1E2, LSM3, DYNC2LI1, LYSET, MXI1, MAP4K1, SNAI1, SUPV3L1, DDIT4, COX5B, LOC100507670, LOC113230, RAPGEF5, COX16, ZNF766,
PPA1, COX6B1, MT-TF, N4BP3, MRPL33, LARP7, JPH4, PTMA, TMEM102, IQSEC1, NBEAL2, ATAD1, KMT5C, NANOS1, MRPL13, CEP68, SMIM22, EFCAB11, MCMBP, IDI1, POLR2K, NDUFB3, TXK, IMPA2, MCM6,
MT-TC, TFAM, THAP9, RBX1, YOD1, PTER, HSPA14, EIF3E, RPL23, MIR1244-1, MYOM1, NOXRED1, MRPL50, AHCY, RAB10, ABHD14A-ACY1, BBC3, AP1S3, NR4A2, PRR5-ARHGAP8, PPM1B, PATZ1, BLTP3A, TIMM23, ZC3H15,
FIBP, SNX4, MED6, SLMO2-ATP5E, NUDT5, TNFSF9, BCL2L11, ATP5PD, GRHL1, EBAG9, SNRPD2, LRRC20, EIF3H, COA5, TLE6, EIF4B, AK4, CERS4, SPOCK2, KDM3A, CEBPA, ANP32B, CCZ1, COL9A3, MT-TY,
PCP2, KLHL28, PDCD4-AS1, BBIP1, PRELID3B, ABRAXAS2, HSPE1-MOB4, NSG1, SCNN1A, FKBP3, MT-TD, CEBPZ, ACTMAP, MTIF2, ARL5B, OLMALINC, SKP1P2, RPL26, NSMCE4A, SMNDC1, RTN2, PTBP3, SYF2, ZNF252P-AS1, MAPK15,
TRUB1, COQ8B, ANP32A, H19, MOAP1, METTL21A, TRIAP1, COX7A2L, LRPPRC, RPL3, BLOC1S2, CISD1, TMEM254-AS1, CMTM8, DICER1-AS1, ZNF252P, KCNQ4, CATSPERG, LTA4H, DEPDC4, DLEC1, DNAH14, CNFN, STAMBP, PAPOLG,
DARS1, CDNF, MBTD1, ZNF518A, RN7SK, BMP8B, RPS20, RTBDN, RPL34, AGTPBP1, TSLIG2, LPAR2, CCER2, MSL3B, MT-TA, UNG, TMEM191A, DCLRE1A, LGALS4, MANEAL, AFTPH, ORC4, EIF5AL1, CATSPER2, CNBP,
ACY1, CAMSAP3, COXFA4L3, LARGE2, LOC648771, HOOK1, ANKRD19P, LOC649330, HAUS4, KAT6B, KCNN1, SNORA2C, TXNDC17, SIRT5, SLC18A2, PLIN2, PTENP1, LCOR, ZBTB44, MT-TN, SFXN4, ATP5PO, NOP53, OCEL1, BOLA3,
HHEX, SYNJ2BP-COX16, ACVR2B, TCF20, ALDH5A1, HSPE1, ZNRF2, NOLC1, NPR1, MRPL45P2, RPS4X, REEP1, L2HGDH, DNAAF2, SLC29A3, COQ8A, PSMA4, PTCD3, DDC, SDR39U1, CDC123, IMMT, BKGD, DMAC2L, IPMK,
ECH1, MCIDAS, PTRHD1, FOXO1, MRPL45, PDLIM1, C1QL3, FAM81A, CCDC121, GLRX5, NLGN3, CFAP68, RPS19, NR6A1, TPD52, ERG28, TTC9, CYBA, MIA2, CWF19L1, RMP64, TMEM135, CCDC88C, METAP2, RAB11FIP1,
RPS21, SPATA24, TATDN1, HSPBAP1, MTA3, ABHD14B, COX7C, ABI1, TNK1, HNRNPCL1, PARD6B, LRRC8B, CHURC1, PUM2, CRBN, ZNF552, FGF11, NOP10, GTF2E1, ACP1, ATE1, SKOR1, DDX1, ESCO1, ECI1,
MIR641, NUP210, PLCH2, ABAT, FAM217B, SYNGR3, RPS23, GLUD1, SACK1H, COX14, ZNF704, ALOX12B, ESPN, RPPH1, NT5C1B-RDH14, CATSPER2P1, RPS5, LOC100293704, PRDX3, C10orf95-AS1, FAM204A, ELF2, SHOC2, FRAT2, NDUFA7,
TMEM253, PPP4R3B, MT-TW, DUSP22, NHLRC2, GGA2, PRUNE1, PARGP1, NAPSA, MT-TL1, LGALSL, SWT1, ZNF165, EPHA10, PTP4A3, LOC728613, ACVR2B-AS1, SMIM26, ATP5F1E, RPS25, ZNF33A, RPS11, JMY, RIMKLA, HNRNPC,
LRRC37A6P, MIF4GD, SMC1B, ABCG5, COIL, MPHOSPH10, PROSER2, RPS17, HACL1, CLNS1A, TRAPPC6A, HDDC3, YEATS4, PIH1D1, COMMD6, RFX5, PPP2R5A, CFAP70, SPPL3, FGD3, MARVELD2, SLC50A1, RNF125, MGAT4A, FDXR,
ACBD4, GEMIN2, ZNF511, TET3, MRPL3, NDUFAF7, SLC39A4, PRRG2, MKNK2, EIF5B, ARID4A, HMGCR, ARF2P, BCCIP, MT-TP, RBM12, CARMIL3, ZDHHC11, COMTD1, TLL2, ECD, GHITM, ENTPD3, TDRKH, FLJ37035,
SLC2A4, PRR5, USF3, SNRPD3, SDHAP3, MIR621, TNFRSF10A, BICDL1, ANXA2R, TOMM6, ZNF740, A1BG, PPM1A, RDH14, AP1G2, MT-TV, RNF44, BCL7A, IDI2-AS1, PPM1N, GABARAP, SLC16A5, RPP38, BABAM2-AS1, PLLP,
PAOX, SLC12A6, SWSAP1, PRG4, RSPH1, MBIP, LOC145837, TMEM52, LOC100130856, B3GNT2, ZNF296, FBXL20, MLLT10, MTRNR2L8, RPL32, NDUFA1, TOB1-AS1, APOC1, INTU, ZNF487, FLOT2, GLUD2, RPL4, SPDYA, LSM14A,
RNF208, PRODH, GSK3B, SULT2B1, BMS1, SMARCC1, SAMD15, SMC3, NRARP, TAF5, SNRPE, ZNF670, CTSV, NDUFB4, MSH2, TATDN3, RPS16, ZBTB10, KGD4, PCBD1, MIR4720, HMCES, DCAF6, MIR4793, MDP1,
CDC42BPG, ZNF638, NUDT4B, SPTLC2, DDX50, SREBF1, CDK1, ANAPC10, MARCHF5, CLPX, DPM1, IREB2, MFAP3L, C12orf76, YIPF4, ERH, CFD, RTN4RL2, AP1AR, CNOT11, EEF1AKMT2, DCAF11, GPHN, PCMTD2, JAG2,
KIN, SLC25A41, NACA, CCDC59, ATP7B, NACA4P, INTS14, CCAR1, BABAM2, DHRS4L1, TOP1MT, PAIP2B, KHNYN, CLMN, NCOA4, WAPL, KLHL35, MIR4707, FOXO6, FGFR4, POLL, PIK3R4, SLC44A1, LOC100134822, FGFBP3,
PIK3C2B, ZNF200, HADHB, RPL39, TFCP2L1, SREBF2, PKLR, PNPT1, FCHO1, MIS18BP1, ACBD6, RPS3, LTBR, DNAH2, VPS26A, KIAA1958, PDZD8, ADM5, C2orf68, RPS6KA5, TES, DEPTOR, ASB13, SEPSECS, CPSF3,
MYH14, DDX21, PCMTD1, ACER2, USP6NL, THEM6, NDUFB9, MORF4L2-AS1, PSMA3, CWC22, CDH23, B3GNT4, RALGPS2, UQCRHL, IDI2, EPOP, MYO1D, TWNK, ATL2, MIR4426, TBX6, MRPS28, GRAMD1C, CUTC, FSAF1,
HMGCS1, DKFZP586I1420, SPTSSA, RGS16, LOC439994, MCU, MLLT6, RPL36A-HNRNPH2, EIF3IP1, POU2F1, RUNDC3A, MAST1, ADCY5, RHOU, URI1, CHD7, GTF3C3, FBXO11, OSER1-DT, CCDC88B, ZNF121, MRPL42, SINHCAF, STAG2, MIR939,
RAB40B, ARSG, BIK, CHD5, SNX31, GRB7, KLHDC2, HADHA, NPM3, RBM39, IGFLR1, TNKS2, SLC66A3, SARNP, MKRN2OS, SNRPD1, SH2D3A, RBM25, DNAJC27-AS1, RPL27, WAC, SLC4A11, NEMF, CMSS1, TSNARE1,
MMS19, ISG20L2, CRHR1, SLC25A15, GREB1L, TFAP4, FUT2BP, RPL29, COX15, TOP2B, UBE2K, LOC283038, YAF2, RAD21, AGL, STOX1, LLGL2
